Human betaherpesvirus 5 membrane protein US20 (gene: US20)
Homo sapiens, Enrichr library Virus-Host PPI P-HIPSTer 2020

Set type: human proteins that interact, or are predicted to interact, with a virus or viral protein
Resource: http://phipster.org/

Genes (9):
HSPA8, UBC, BRCA1, STAT1, STAT3, ESR1, GRB2, SRC, APP
